Organism: Homo sapiens
Source: GenCC gene-disease validity submissions

Genes (1):
- CIB2 (calcium and integrin binding family member 2): strong (autosomal recessive, Labcorp Genetics (formerly Invitae)) PMID:251326 PMID:282524; strong (autosomal recessive, G2P) PMID:23023331

Disease: autosomal recessive nonsyndromic hearing loss 48
Identifier: MONDO:0012273
